positive regulation of RNA export from nucleus
Rattus norvegicus, Gene Ontology annotations

Any process that activates or increases the frequency, rate or extent of directed movement of RNA from the nucleus into the cytoplasm.

Identifier: GO:0046833
Synonyms: positive regulation of RNA export from cell nucleus; positive regulation of RNA export out of nucleus; positive regulation of RNA transport from nucleus to cytoplasm; positive regulation of RNA-nucleus export; up regulation of RNA export from nucleus; up-regulation of RNA export from nucleus
Parent terms: is a positive regulation of nucleobase-containing compound transport; is a positive regulation of nucleocytoplasmic transport; is a regulation of RNA export from nucleus
Regulates: positively regulates RNA export from nucleus
Aspect: biological process
Evidence codes: IEA electronic annotation; ISO sequence orthology; ISS sequence or structural similarity

Genes annotated directly (5):
- Ncbp2 (nuclear cap binding protein subunit 2): involved in, ISS
- Dhx9 (DExH-box helicase 9): involved in, IEA; ISO
- Khdrbs1 (KH RNA binding domain containing, signal transduction associated 1): involved in, ISS; IEA; ISO
- Nrde2 (NRDE-2, necessary for RNA interference, domain containing): involved in, IEA; ISO
- Cpsf6 (cleavage and polyadenylation specific factor 6): involved in, ISO
